GO term: cortical actin cytoskeleton organization
Species: Danio rerio
Database: Gene Ontology annotations
Description: A process that is carried out at the cellular level which results in the assembly, arrangement of constituent parts, or disassembly of actin-based cytoskeletal structures in the cell cortex, i.e. just beneath the plasma membrane.
Identifier: GO:0030866
Synonyms: actin cortex stabilization; cortical actin cytoskeleton organisation; cortical actin cytoskeleton stabilization
Parent terms: is a actin cytoskeleton organization; is a cortical cytoskeleton organization
Child terms with annotated genes: actin cortical patch organization (1); actomyosin contractile ring organization (5); terminal web assembly (2)
Aspect: biological process
Evidence codes: IBA biological aspect of ancestor; IEA electronic annotation; IMP mutant phenotype; ISS sequence or structural similarity

Genes annotated directly (5):
- rab25a (RAB25, member RAS oncogene family a): acts upstream of or within, IMP PMID:33755014
- amotl2a (angiomotin like 2a): acts upstream of or within, IMP PMID:17293535
- dlg1b (discs large MAGUK scaffold protein 1b): involved in, ISS
- dlg1a (discs large MAGUK scaffold protein 1a): involved in, ISS
- rab13 (RAB13, member RAS oncogene family): involved in, ISS

Genes annotated directly: involved in, IEA (5):
epb41a, epb41b, epb41l2, epb41l3a, si:dkey-178k16.1

Genes annotated directly: involved in, IBA (5):
- rock1 (Rho-associated, coiled-coil containing protein kinase 1)
- nckap1 (NCK-associated protein 1)
- llgl2 (LLGL scribble cell polarity complex component 2)
- rock2b (rho-associated, coiled-coil containing protein kinase 2b)
- llgl1 (LLGL scribble cell polarity complex component 1)

Further genes annotated to more specific terms (8):
vgll4a, rtkna, anln, rab11fip5a, rab11fip5b, iqgap2, actr3b, rtknb
